# mitotic spindle microtubule depolymerization

Organism: Homo sapiens
Source: Gene Ontology annotations
Aspect: biological process
Evidence codes: IDA direct assay

The removal of tubulin heterodimers from one or both ends of a microtubule that is part of the mitotic spindle.

Genes annotated directly (1):
- CCSAP (centriole, cilia and spindle associated protein): involved in, IDA PMID:26562023

Identifier: GO:1990755
Synonyms: mitotic spindle microtubule depolymerisation
Parent terms: is a microtubule depolymerization
